# protein monoubiquitination

Organism: Candida albicans SC5314
Source: Gene Ontology annotations
Aspect: biological process
Evidence codes: IBA biological aspect of ancestor; ISO sequence orthology

Addition of a single ubiquitin group to a protein.

Genes annotated directly (1):
- PEX4 (E2 ubiquitin-protein ligase peroxin 4): acts upstream of or within, ISO PMID:16978390

Genes annotated directly: involved in, IBA (8):
- PEX12 (ubiquitin-protein ligase peroxin 12)
- CAALFM_C206120CA (putative polyadenylation protein)
- CAALFM_C100530CA (uncharacterized protein)
- BUL1 (Bul1p)
- BUL4 (Bul4p)
- RAD18 (E3 ubiquitin-protein ligase)
- CAALFM_C100540CA (uncharacterized protein)
- CAALFM_C401560CA (ubiquitin-ubiquitin ligase)

Identifier: GO:0006513
Synonyms: protein monoubiquitinylation; protein monoubiquitylation
Parent terms: is a protein ubiquitination
